carboxyl- or carbamoyltransferase activity
Caenorhabditis elegans, Gene Ontology annotations

Catalysis of the transfer of a carboxyl- or carbamoyl group from one compound (donor) to another (acceptor).

Identifier: GO:0016743
Synonyms: carboxyl- and carbamoyltransferase activity
Parent terms: is a transferase activity, transferring one-carbon groups
Child terms with annotated genes: aspartate carbamoyltransferase activity (1)
Aspect: molecular function
Evidence codes: IEA electronic annotation

Genes annotated directly (1):
- pyr-1 (Glutamine-dependent carbamoyl-phosphate synthase): enables, IEA
